# GUAGUGU

Organism: Rattus norvegicus
Source: miEAA, miRBase Seed family mature

microRNAs (1):
rno-miR-142-3p
